# Inherited bone marrow failure syndrome

Organism: Homo sapiens
Source: DisGeNET, all sources
Class: Disease or Syndrome

Score 0.1 to 0.3 (1):
DNAJC21

Score below 0.1, mostly text-mined (10):
- DKC1 (dyskerin pseudouridine synthase 1)
- MECOM (MDS1 and EVI1 complex locus)
- RPS19 (ribosomal protein S19)
- TERC (telomerase RNA component)
- TERT (telomerase reverse transcriptase)
- TP53 (tumor protein p53)
- TINF2 (TERF1 interacting nuclear factor 2)
- SBDS (SBDS ribosome maturation factor)
- WRAP53 (WD repeat containing antisense to TP53)
- ERCC6L2 (ERCC excision repair 6 like 2)

UMLS: C2986691
